Pancreatic Diseases
Homo sapiens, Harmonizome dataset CTD Gene-Disease Associations

Link: http://ctdbase.org/detail.go?type=disease&acc=MESH:D010182
Set type: disease
Association: gene-disease associations by manual literature curation
Measurement: association by literature curation

Genes (185):
AGER, LEPR, POMC, HMOX1, ALB, SPP1, CASP3, ICAM1, BAX, TIMP1, RELA, IGF1, TNF, BCL2, PPARA, CAT, CASP8, NOS2, TGFB1, IL6, VEGFA, AKT1, PPARG, NCF1, VCAM1,
CYCS, MYC, SOD2, HMGCR, PTGS2, FN1, EDN1, IFNG, INS, CASP9, MAPK3, NOS3, MMP2, NQO1, MAPK1, CYP1A1, CYBA, FASLG, FASN, PCK1, IL1B, TP53, TIMP2, NOX4, CCL2,
CXCL8, GSTA3, GSR, VIM, JUN, CEBPB, SREBF1, ACACA, COL1A1, XIAP, SOD1, IL10, LPL, HSPB1, NPY, EIF4EBP1, SERPINE1, ABCB1, ACTA2, NFE2L2, CDKN1A, CD44, CYP3A4, FOS, CREB1,
KDR, BIRC5, HMGCS2, NFKB1, SLC2A2, SPARC, G6PD, HSPA5, TFRC, TIMP3, APAF1, PPARGC1A, GSTM1, CYBB, VCAN, NPPB, CYP2E1, HIF1A, ESR2, CYP1A2, IRS1, FAS, ANXA1, CCNE1, IL2,
CHAT, SLC2A4, MAPK9, GSTA2, MPO, ENO1, NFKBIA, CPT1A, IRS2, COL4A1, EGFR, SCD, HSP90AA1, HSD17B4, AHR, MAPK8, GSK3B, GSTA4, GCG, CASP7, LDLR, SLC25A5, BCL2L1, ACADM, INSR,
PTEN, PLAT, BAD, ABCC2, ALAD, SOD3, TLR4, APOE, CROT, EDNRA, PCNA, CALR, ROCK1, HADHB, LDHA, MMP9, GNAI2, THBS1, RAC1, UCP3, APOB, KEAP1, EGF, ACOX1, GPD1,
COL3A1, FGF21, PPP1R15A, DECR1, EPHX1, BAK1, IL12B, CYP4B1, CKM, IL4, RND3, MMP13, NRF1, PLIN4, SP1, CCND1, GPX1, ID2, GPT, CCL5, SCARB1, ADIPOR1, PARP1, UCP2, PECAM1,
SPHK1, VEGFC, ICAM2, CXCL1, COL1A2, GABPA, PTHLH, ESR1, PRKCD, LDHB
